Phenotype: abnormal mitotic cell cycle
Species: Schizosaccharomyces pombe
Database: PomBase single-locus phenotype annotations
Description: A cellular process phenotype in which a cell does not proceed normally through a mitotic cell cycle.
Identifier: FYPO:0000059
Synonyms: mitotic cell cycle defects
Parent terms: is a abnormal cell cycle
Child terms with annotated genes: abnormal regulation of mitotic cell cycle (137); abnormally arrested mitotic cell cycle progression (227); abnormal mitotic cell cycle phase (191); abnormal mitotic cell cycle process (477); increased duration of mitotic cell cycle (2)
Further genes annotated only to more specific terms: 422

Genes whose perturbation gives this phenotype (469):
- ptr1: ptr1delta (deletion, microscopy) PMID:23697806
- mad1: mad1delta (deletion, microscopy) PMID:23697806
- alp6: alp6delta (deletion, microscopy) PMID:23697806
- psf2: psf2delta (deletion, microscopy) PMID:23697806
- spn4: spn4delta (deletion, microscopy) PMID:23697806
- sad1 (protein Sad1): sad1delta (deletion, microscopy) PMID:23697806
- elp1: elp1delta (deletion, microscopy) PMID:23697806
- srp2 (guard protein for 5'-capping of pre-mRNAs Srp2/Npl3): srp2delta (deletion, microscopy) PMID:23697806
- eso1: eso1delta (deletion, microscopy) PMID:23697806
- ssb2: ssb2delta (deletion, microscopy) PMID:23697806
- srs2: srs2delta (deletion, microscopy) PMID:23697806
- fta1: fta1delta (deletion, microscopy) PMID:23697806
- sap49: sap49delta (deletion, microscopy) PMID:23697806
- dfp1: dfp1delta (deletion, microscopy) PMID:23697806
- psm1: psm1delta (deletion, microscopy) PMID:23697806
- top3: top3delta (deletion, microscopy) PMID:23697806
- lsm1: lsm1delta (deletion, microscopy) PMID:23697806
- nxt2: nxt2delta (deletion, microscopy) PMID:23697806
- spf1: spf1delta (deletion, microscopy) PMID:23697806
- tdh1: tdh1delta (deletion, microscopy) PMID:23697806
- cdc25: cdc25delta (deletion, microscopy) PMID:23697806
- smg1: smg1delta (deletion, microscopy) PMID:23697806
- tup12: tup12delta (deletion, microscopy) PMID:23697806
- ncb2: ncb2delta (deletion, microscopy) PMID:23697806
- rcl1: rcl1delta (deletion, microscopy) PMID:23697806
- cdc5: cdc5delta (deletion, microscopy) PMID:23697806
- rep2: rep2delta (deletion, microscopy) PMID:23697806
- mre11 (Mre11 nuclease): mre11delta (deletion, microscopy) PMID:23697806
- cwf3: cwf3delta (deletion, microscopy) PMID:23697806
- prp19: prp19delta (deletion, microscopy) PMID:23697806
- spb70: spb70delta (deletion, microscopy) PMID:23697806
- SPOM_SPAC3H5.11: SPAC3H5.11delta (deletion, microscopy) PMID:23697806
- bur6: bur6delta (deletion, microscopy) PMID:23697806
- asi1: asi1delta (deletion, microscopy) PMID:23697806
- naf1 (snoRNP assembly factor Naf1): naf1delta (deletion, microscopy) PMID:23697806
- cay1: cay1delta (deletion, microscopy) PMID:23697806
- npp106: npp106delta (deletion, microscopy) PMID:23697806
- rpn12: rpn12delta (deletion, microscopy) PMID:23697806
- pro3: pro3delta (deletion, microscopy) PMID:23697806
- rad57: rad57delta (deletion, microscopy) PMID:23697806
- ppc89: ppc89delta (deletion, microscopy) PMID:23697806
- fta3: fta3delta (deletion, microscopy) PMID:23697806
- cwf10: cwf10delta (deletion, microscopy) PMID:23697806
- nse5: nse5delta (deletion, microscopy) PMID:23697806
- prh1 (ATP-dependent RNA helicase Prh1): prh1delta (deletion, microscopy) PMID:23697806
- swi10: swi10delta (deletion, microscopy) PMID:23697806
- cdc22: cdc22delta (deletion, microscopy) PMID:23697806
- mtr10: mtr10delta (deletion, microscopy) PMID:23697806
- ubc12: ubc12delta (deletion, microscopy) PMID:23697806
- sld5: sld5delta (deletion, microscopy) PMID:23697806
- rps1601: rps1601delta (deletion, microscopy) PMID:23697806
- pre4: pre4delta (deletion, microscopy) PMID:23697806
- lsg1: lsg1delta (deletion, microscopy) PMID:23697806
- shq1: shq1delta (deletion, microscopy) PMID:23697806
- ntr1: ntr1delta (deletion, microscopy) PMID:23697806
- prp43: prp43delta (deletion, microscopy) PMID:23697806
- trm734: trm734delta (deletion, microscopy) PMID:23697806
- cdc17: cdc17delta (deletion, microscopy) PMID:23697806
- saf1 (splicing-associated factor Saf1): saf1delta (deletion, microscopy) PMID:23697806
- sds22: sds22delta (deletion, microscopy) PMID:23697806
- cnd1 (condensin complex non-SMC subunit Cnd1): cnd1delta (deletion, microscopy) PMID:23697806
- SPOM_SPAC22E12.02: SPAC22E12.02delta (deletion, microscopy) PMID:23697806
- nup184: nup184delta (deletion, microscopy) PMID:23697806
- pgk1: pgk1delta (deletion, microscopy) PMID:23697806
- cdt2: cdt2delta (deletion, microscopy) PMID:23697806
- rhp6: rhp6delta (deletion, microscopy) PMID:23697806
- apc13: apc13delta (deletion, microscopy) PMID:23697806
- orc5: orc5delta (deletion, microscopy) PMID:23697806
- crm1: crm1delta (deletion, microscopy) PMID:23697806
- rpn11: rpn11delta (deletion, microscopy) PMID:23697806
- rpb10: rpb10delta (deletion, microscopy) PMID:23697806
- med31: med31delta (deletion, microscopy) PMID:23697806
- shf1: shf1delta (deletion, microscopy) PMID:23697806
- edc1 (protein Edc1): edc1delta (deletion, microscopy) PMID:23697806
- rps802: rps802delta (deletion, microscopy) PMID:23697806
- mhf2 (FANCM-MHF complex subunit Mhf2): mhf2delta (deletion, microscopy) PMID:23697806
- uba2: uba2delta (deletion, microscopy) PMID:23697806
- uba5: uba5delta (deletion, microscopy) PMID:23697806
- tif52: tif52delta (deletion, microscopy) PMID:23697806
- mis12: mis12delta (deletion, microscopy) PMID:23697806
- rqh1: rqh1delta (deletion, microscopy) PMID:23697806
- cnd3: cnd3delta (deletion, microscopy) PMID:23697806
- cnp1: cnp1delta (deletion, microscopy) PMID:23697806
- psf1 (GINS complex subunit Psf1): psf1delta (deletion, microscopy) PMID:23697806
- csn1: csn1delta (deletion, microscopy) PMID:23697806
- stn1: stn1delta (deletion, microscopy) PMID:23697806
- vph2: vph2delta (deletion, microscopy) PMID:23697806
- cul1: cul1delta (deletion, microscopy) PMID:23697806
- iec1: iec1delta (deletion, microscopy) PMID:23697806
- gar1: gar1delta (deletion, microscopy) PMID:23697806
- tbf1: tbf1delta (deletion, microscopy) PMID:23697806
- uap56: uap56delta (deletion, microscopy) PMID:23697806
- wdr74: wdr74delta (deletion, microscopy) PMID:23697806
- sim4: sim4delta (deletion, microscopy) PMID:23697806
- rna4: rna4delta (deletion, microscopy) PMID:23697806
- spp1: spp1delta (deletion, microscopy) PMID:23697806
- hip4: hip4delta (deletion, microscopy) PMID:23697806
- rex1: rex1delta (deletion, microscopy) PMID:23697806
- uap2: uap2delta (deletion, microscopy) PMID:23697806
- dss1 (proteasome regulatory particle lid subunit Dss1): dss1delta (deletion, microscopy) PMID:23697806
- elp2: elp2delta (deletion, microscopy) PMID:23697806
- hus5: hus5delta (deletion, microscopy) PMID:23697806
- cdc6: cdc6delta (deletion, microscopy) PMID:23697806
- mcm7: mcm7delta (deletion, microscopy) PMID:23697806
- rga2: rga2delta (deletion, microscopy) PMID:23697806
- pst1: pst1delta (deletion, microscopy) PMID:23697806
- brr6: brr6delta (deletion, microscopy) PMID:23697806
- rmi1: rmi1delta (deletion, microscopy) PMID:23697806
- rpl2302: rpl2302delta (deletion, microscopy) PMID:23697806
- mcm2: mcm2delta (deletion, microscopy) PMID:23697806
- rmp1: rmp1delta (deletion, microscopy) PMID:23697806
- dis3: dis3delta (deletion, microscopy) PMID:23697806
- rxt3: rxt3delta (deletion, microscopy) PMID:23697806
- pst3: pst3delta (deletion, microscopy) PMID:23697806
- wis1: wis1delta (deletion, microscopy) PMID:23697806
- cwf5: cwf5delta (deletion, microscopy) PMID:23697806
- cbc2: cbc2delta (deletion, microscopy) PMID:23697806
- rhp18: rhp18delta (deletion, microscopy) PMID:23697806
- cdr1: cdr1delta (deletion, microscopy) PMID:23697806
- nan1: nan1delta (deletion, microscopy) PMID:23697806
- rrp40: rrp40delta (deletion, microscopy) PMID:23697806
- mcs4: mcs4delta (deletion, microscopy) PMID:23697806
- nse3: nse3delta (deletion, microscopy) PMID:23697806
- nat2: nat2delta (deletion, microscopy) PMID:23697806
- nuf2: nuf2delta (deletion, microscopy) PMID:23697806
- cdc10: cdc10delta (deletion, microscopy) PMID:23697806
- pot1: pot1delta (deletion, microscopy) PMID:23697806
- rbx1: rbx1delta (deletion, microscopy) PMID:23697806
- mca1: mca1delta (deletion, microscopy) PMID:23697806
- cul4 (CLRC complex subunit, cullin 4): cul4delta (deletion, microscopy) PMID:23697806
- lsm2: lsm2delta (deletion, microscopy) PMID:23697806
- ino80: ino80delta (deletion, microscopy) PMID:23697806
- mcm4: mcm4delta (deletion, microscopy) PMID:23697806
- eme1: eme1delta (deletion, microscopy) PMID:23697806
- cdc27: cdc27delta (deletion, microscopy) PMID:23697806
- prp24: prp24delta (deletion, microscopy) PMID:23697806
- cdc2: cdc2delta (deletion, microscopy) PMID:23697806
- tif306: tif306delta (deletion, microscopy) PMID:23697806
- cgs2: cgs2delta (deletion, microscopy) PMID:23697806
- cut3: cut3delta (deletion, microscopy) PMID:23697806
- sfc9: sfc9delta (deletion, microscopy) PMID:23697806
- lsm3 (U6 snRNP-associated protein Lsm3): lsm3delta (deletion, microscopy) PMID:23697806
- cdc1: cdc1delta (deletion, microscopy) PMID:23697806
- rpb11: rpb11delta (deletion, microscopy) PMID:23697806
- cut7: cut7delta (deletion, microscopy) PMID:23697806
- ebs1: esl1delta (deletion, microscopy) PMID:23697806
- cwf7: cwf7delta (deletion, microscopy) PMID:23697806
- rsc7: rsc7delta (deletion, microscopy) PMID:23697806
- las1: las1delta (deletion, microscopy) PMID:23697806
- nup45: nup45delta (deletion, microscopy) PMID:23697806
- prp4: prp4delta (deletion, microscopy) PMID:23697806
- cut20: cut20delta (deletion, microscopy) PMID:23697806
- ste20: ste20delta (deletion, microscopy) PMID:23697806
- utp23: utp23delta (deletion, microscopy) PMID:23697806
- mcl1: mcl1delta (deletion, microscopy) PMID:23697806
- cut1: cut1delta (deletion, microscopy) PMID:23697806
- alp31: alp31delta (deletion, microscopy) PMID:23697806
- prp28: prp28delta (deletion, microscopy) PMID:23697806
- prp5 (Prp19 complex WD repeat protein Prp5): prp5delta (deletion, microscopy) PMID:23697806
- tca17: tca17delta (deletion, microscopy) PMID:23697806
- fta7: fta7delta (deletion, microscopy) PMID:23697806
- slm9 (histone H3.3-H4 chaperone, HIR complex WD repeat subunit Hip2): slm9delta (deletion, microscopy) PMID:23697806
- nnk1: nnk1delta (deletion, microscopy) PMID:23697806
- SPOM_SPBC887.12: SPBC887.12delta (deletion, microscopy) PMID:23697806
- spt8: spt8delta (deletion, microscopy) PMID:23697806
- nup186: nup186delta (deletion, microscopy) PMID:23697806
- pac1: pac1delta (deletion, microscopy) PMID:23697806
- gem1 (ERMES complex GTPase subunit Gem1): gem1delta (deletion, microscopy) PMID:23697806
- mpn1: mpn1delta (deletion, microscopy) PMID:23697806
- hap2: hap2delta (deletion, microscopy) PMID:23697806
- sgd1: sgd1delta (deletion, microscopy) PMID:23697806
- uba3: uba3delta (deletion, microscopy) PMID:23697806
- dcd1: dcd1delta (deletion, microscopy) PMID:23697806
- sak1: sak1delta (deletion, microscopy) PMID:23697806
- sac3: sac3delta (deletion, microscopy) PMID:23697806
- plo1: plo1delta (deletion, microscopy) PMID:23697806
- tpz1: tpz1delta (deletion, microscopy) PMID:23697806
- rpb8: rpb8delta (deletion, microscopy) PMID:23697806
- gos1: gos1delta (deletion, microscopy) PMID:23697806
- orc2: orc2delta (deletion, microscopy) PMID:23697806
- ssl3: ssl3delta (deletion, microscopy) PMID:23697806
- elp4: elp4delta (deletion, microscopy) PMID:23697806
- gem8: gem8delta (deletion, microscopy) PMID:23697806
- orc4: orc4delta (deletion, microscopy) PMID:23697806
- elf1: elf1delta (deletion, microscopy) PMID:23697806
- rps1901: rps1901delta (deletion, microscopy) PMID:23697806
- apc2: apc2delta (deletion, microscopy) PMID:23697806
- abo1: abo1delta (deletion, microscopy) PMID:23697806
- mob1: mob1delta (deletion, microscopy) PMID:23697806
- vht1: vht1delta (deletion, microscopy) PMID:23697806
- rdh54: rdh54delta (deletion, microscopy) PMID:23697806
- sty1: sty1delta (deletion, microscopy) PMID:23697806
- oar2: oar2delta (deletion, microscopy) PMID:23697806
- yox1: yox1delta (deletion, microscopy) PMID:23697806
- nop14 (U3 snoRNP protein Nop14): nop14delta (deletion, microscopy) PMID:23697806
- rrn6: rrn6delta (deletion, microscopy) PMID:23697806
- apc10: apc10delta (deletion, microscopy) PMID:23697806
- mrd1: mrd1delta (deletion, microscopy) PMID:23697806
- rng2: rng2delta (deletion, microscopy) PMID:23697806
- cbc1: cbc1delta (deletion, microscopy) PMID:23697806
- mcm3: mcm3delta (deletion, microscopy) PMID:23697806
- gdh1: gdh1delta (deletion, microscopy) PMID:23697806
- rpp21: rpp21delta (deletion, microscopy) PMID:23697806
- utp25: utp25delta (deletion, microscopy) PMID:23697806
- dcp1: dcp1delta (deletion, microscopy) PMID:23697806
- msl1 (U2 snRNP-associated protein Msl1): msl1delta (deletion, microscopy) PMID:23697806
- sfh1: sfh1delta (deletion, microscopy) PMID:23697806
- apm1: apm1delta (deletion, microscopy) PMID:23697806
- dip2: dip2delta (deletion, microscopy) PMID:23697806
- gad8: gad8delta (deletion, microscopy) PMID:23697806
- rsc1: rsc1delta (deletion, microscopy) PMID:23697806
- rpl2101: rpl2101delta (deletion, microscopy) PMID:23697806
- usp108: usp108delta (deletion, microscopy) PMID:23697806
- lsm5: lsm5delta (deletion, microscopy) PMID:23697806
- mmb1: mmb1delta (deletion, microscopy) PMID:23697806
- cdc15: cdc15delta (deletion, microscopy) PMID:23697806
- dep1: dep1delta (deletion, microscopy) PMID:23697806
- cph1 (Clr6 histone deacetylase-associated PHD protein-1 Cph1): cph1delta (deletion, microscopy) PMID:23697806
- cwf2: cwf2delta (deletion, microscopy) PMID:23697806
- prp38: prp38delta (deletion, microscopy) PMID:23697806
- mcm5: mcm5delta (deletion, microscopy) PMID:23697806
- rrn10: rrn10delta (deletion, microscopy) PMID:23697806
- cbp1: cbp1delta (deletion, microscopy) PMID:23697806
- brl1 (histone H2B-K119 ubiquitin ligase complex (HULC) subunit, ubiquitin-protein ligase E3 Brl1): brl1delta (deletion, microscopy) PMID:23697806
- cid14: cid14delta (deletion, microscopy) PMID:23697806
- elp6: elp6delta (deletion, microscopy) PMID:23697806
- psm3: psm3delta (deletion, microscopy) PMID:23697806
- exo2: exo2delta (deletion, microscopy) PMID:23697806
- npr2: npr2delta (deletion, microscopy) PMID:23697806
- pic1: pic1delta (deletion, microscopy) PMID:23697806
- mms1: mms1delta (deletion, microscopy) PMID:23697806
- rrn7: rrn7delta (deletion, microscopy) PMID:23697806
- pdc101: pdc101delta (deletion, microscopy) PMID:23697806
- sfi1: sfi1delta (deletion, microscopy) PMID:23697806
- sgp1: sgp1delta (deletion, microscopy) PMID:23697806
- ubc4: ubc4delta (deletion, microscopy) PMID:23697806
- spg1: spg1delta (deletion, microscopy) PMID:23697806
- cut8: cut8delta (deletion, microscopy) PMID:23697806
- mra1: mra1delta (deletion, microscopy) PMID:23697806
- pcc1: pcc1delta (deletion, microscopy) PMID:23697806
- SPOM_SPBC17A3.05C: SPBC17A3.05cdelta (deletion, microscopy) PMID:23697806
- trt1: trt1delta (deletion, microscopy) PMID:23697806
- rps1102 (40S ribosomal protein uS17): rps1102delta (deletion, microscopy) PMID:23697806
- uri1: uri1delta (deletion, microscopy) PMID:23697806
- res1: res1delta (deletion, microscopy) PMID:23697806
- cwf23: cwf23delta (deletion, microscopy) PMID:23697806
- utp502: utp502delta (deletion, microscopy) PMID:23697806
- mis14: mis14delta (deletion, microscopy) PMID:23697806
- dre4: dre4delta (deletion, microscopy) PMID:23697806
- hhp1: hhp1delta (deletion, microscopy) PMID:23697806
- mus81: mus81delta (deletion, microscopy) PMID:23697806
- knd1: knd1delta (deletion, microscopy) PMID:23697806
- cdc20: cdc20delta (deletion, microscopy) PMID:23697806
- ctp1: ctp1delta (deletion, microscopy) PMID:23697806
- ned8: ned8delta (deletion, microscopy) PMID:23697806
- cbf5: cbf5delta (deletion, microscopy) PMID:23697806
- rad55: rad55delta (deletion, microscopy) PMID:23697806
- usp101: usp101delta (deletion, microscopy) PMID:23697806
- sgt1 (snRNP binding protein Sgt1): sgt1delta (deletion, microscopy) PMID:23697806
- ccq1: ccq1delta (deletion, microscopy) PMID:23697806
- dea2: dea2delta (deletion, microscopy) PMID:23697806
- ntr2: ntr2delta (deletion, microscopy) PMID:23697806
- php5: php5delta (deletion, microscopy) PMID:23697806
- dut1: dut1delta (deletion, microscopy) PMID:23697806
- fas2: fas2delta (deletion, microscopy) PMID:23697806
- orc1: orc1delta (deletion, microscopy) PMID:23697806
- alp13: alp13delta (deletion, microscopy) PMID:23697806
- sof1: sof1delta (deletion, microscopy) PMID:23697806
- shg1: shg1delta (deletion, microscopy) PMID:23697806
- cdc31: cdc31delta (deletion, microscopy) PMID:23697806
- prp18: prp18delta (deletion, microscopy) PMID:23697806
- set1: set1delta (deletion, microscopy) PMID:23697806
- mcs2: mcs2delta (deletion, microscopy) PMID:23697806
- sap61: sap61delta (deletion, microscopy) PMID:23697806
- prp3 (U4/U5/U6 small nuclear ribonucleoprotein complex subunit Prp3): prp3delta (deletion, microscopy) PMID:23697806
- cdc24: cdc24delta (deletion, microscopy) PMID:23697806
- rpn6: rpn6delta (deletion, microscopy) PMID:23697806
- nop9: nop9delta (deletion, microscopy) PMID:23697806
- rsd1: rsd1delta (deletion, microscopy) PMID:23697806
- swd3: swd3delta (deletion, microscopy) PMID:23697806
- wat1: wat1delta (deletion, microscopy) PMID:23697806
- nse1: nse1delta (deletion, microscopy) PMID:23697806
- nup211: nup211delta (deletion, microscopy) PMID:23697806
- suc22: suc22delta (deletion, microscopy) PMID:23697806
- cdc73: cdc73delta (deletion, microscopy) PMID:23697806
- fap7: fap7delta (deletion, microscopy) PMID:23697806
- prp11: prp11delta (deletion, microscopy) PMID:23697806
- nem1: nem1delta (deletion, microscopy) PMID:23697806
- nop10: nop10delta (deletion, microscopy) PMID:23697806
- thi20: thi20delta (deletion, microscopy) PMID:23697806
- fyu1 (UTP-glucose-1-phosphate uridylyltransferase): fyu1delta (deletion, microscopy) PMID:23697806
- rad52: rad52delta (deletion, microscopy) PMID:23697806
- cut4: cut4delta (deletion, microscopy) PMID:23697806
- iws1: iws1delta (deletion, microscopy) PMID:23697806
- rrp45: rrp45delta (deletion, microscopy) PMID:23697806
- pnk1: pnk1delta (deletion, microscopy) PMID:23697806
- rpc19: rpc19delta (deletion, microscopy) PMID:23697806
- rhp41: rhp41delta (deletion, microscopy) PMID:23697806
- rxt2: rxt2delta (deletion, microscopy) PMID:23697806
- rad54: rad54delta (deletion, microscopy) PMID:23697806
- tif313 (translation initiation factor eIF3m): tif313delta (deletion, microscopy) PMID:23697806
- prw1 (histone chaperone, Clr6 and Rpd3L complex subunit Prw1): prw1delta (deletion, microscopy) PMID:23697806
- prp40: prp40delta (deletion, microscopy) PMID:23697806
- cwf14: cwf14delta (deletion, microscopy) PMID:23697806
- prf1: prf1delta (deletion, microscopy) PMID:23697806
- nuc2: nuc2delta (deletion, microscopy) PMID:23697806
- trm140: trm140delta (deletion, microscopy) PMID:23697806
- hip3: hip3delta (deletion, microscopy) PMID:23697806
- prp16: prp16delta (deletion, microscopy) PMID:23697806
- mus7 (DNA repair protein Mus7/Mms22): mus7delta (deletion, microscopy) PMID:23697806
- rsm1: rsm1delta (deletion, microscopy) PMID:23697806
- mug135: tdk1delta (deletion, microscopy) PMID:23697806
- smc5: smc5delta (deletion, microscopy) PMID:23697806
- cul3: cul3delta (deletion, microscopy) PMID:23697806
- spb4: spb4delta (deletion, microscopy) PMID:23697806
- dbp2: dbp2delta (deletion, microscopy) PMID:23697806
- mis17: mis17delta (deletion, microscopy) PMID:23697806
- mal2: mal2delta (deletion, microscopy) PMID:23697806
- cdc45: cdc45delta (deletion, microscopy) PMID:23697806
- exo70: exo70delta (deletion, microscopy) PMID:23697806
- pop1: pop1delta (deletion, microscopy) PMID:23697806
- mcb1 (mini-chromosome maintenance complex-binding protein mcb1): mcb1delta (deletion, microscopy) PMID:23697806
- rfc1: rfc1delta (deletion, microscopy) PMID:23697806
- ssu72: ssu72delta (deletion, microscopy) PMID:23697806
- wbp4: wbp4delta (deletion, microscopy) PMID:23697806
- uba42: uba42delta (deletion, microscopy) PMID:23697806
- fbh1: fbh1delta (deletion, microscopy) PMID:23697806
- pfh1: pfh1delta (deletion, microscopy) PMID:23697806
- nth1: nth1delta (deletion, microscopy) PMID:23697806
- apc11 (anaphase-promoting complex ubiquitin -protein ligase E3 subunit Apc11): apc11delta (deletion, microscopy) PMID:23697806
- cut9: cut9delta (deletion, microscopy) PMID:23697806
- rps21: rps21delta (deletion, microscopy) PMID:23697806
- apc5: apc5delta (deletion, microscopy) PMID:23697806
- saf5: saf5delta (deletion, microscopy) PMID:23697806
- ned1: ned1delta (deletion, microscopy) PMID:23697806
- alp14: alp14delta (deletion, microscopy) PMID:23697806
- npl4: npl4delta (deletion, microscopy) PMID:23697806
- prp1: prp1delta (deletion, microscopy) PMID:23697806
- rad50: rad50delta (deletion, microscopy) PMID:23697806
- sid4: sid4delta (deletion, microscopy) PMID:23697806
- hsk1: hsk1delta (deletion, microscopy) PMID:23697806
- ssp1: ssp1delta (deletion, microscopy) PMID:23697806
- spn1: spn1delta (deletion, microscopy) PMID:23697806
- pcn1: pcn1delta (deletion, microscopy) PMID:23697806
- adf1: adf1delta (deletion, microscopy) PMID:23697806
- git7: git7delta (deletion, microscopy) PMID:23697806
- cwf4: cwf4delta (deletion, microscopy) PMID:23697806
- lsm6: lsm6delta (deletion, microscopy) PMID:23697806
- ect1: ect1delta (deletion, microscopy) PMID:23697806
- dcp2: dcp2delta (deletion, microscopy) PMID:23697806
- msi2: msi2delta (deletion, microscopy) PMID:23697806
- mug174: mug174delta (deletion, microscopy) PMID:23697806
- rng3: rng3delta (deletion, microscopy) PMID:23697806
- cpc2: cpc2delta (deletion, microscopy) PMID:23697806
- pof3: pof3delta (deletion, microscopy) PMID:23697806
- rpl8: rpl8delta (deletion, microscopy) PMID:23697806
- hub1: hub1delta (deletion, microscopy) PMID:23697806
- rpa49: rpa49delta (deletion, microscopy) PMID:23697806
- ulp1: ulp1delta (deletion, microscopy) PMID:23697806
- cdc7: cdc7delta (deletion, microscopy) PMID:23697806
- rrp4: rrp4delta (deletion, microscopy) PMID:23697806
- spp2: spp2delta (deletion, microscopy) PMID:23697806
- spc24: spc24delta (deletion, microscopy) PMID:23697806
- cwf15: cwf15delta (deletion, microscopy) PMID:23697806
- cwf29: cwf29delta (deletion, microscopy) PMID:23697806
- sap62: sap62delta (deletion, microscopy) PMID:23697806
- cnl2: cnl2delta (deletion, microscopy) PMID:23697806
- rad51: rad51delta (deletion, microscopy) PMID:23697806
- mog1: mog1delta (deletion, microscopy) PMID:23697806
- sin1: sin1delta (deletion, microscopy) PMID:23697806
- brf1: brf1delta (deletion, microscopy) PMID:23697806
- dna2: dna2delta (deletion, microscopy) PMID:23697806
- tfg1: tfg1delta (deletion, microscopy) PMID:23697806
- lsm4: lsm4delta (deletion, microscopy) PMID:23697806
- hpt1: hpt1delta (deletion, microscopy) PMID:23697806
- ark1: ark1delta (deletion, microscopy) PMID:23697806
- fta4: fta4delta (deletion, microscopy) PMID:23697806
- spc25: spc25delta (deletion, microscopy) PMID:23697806
- hob3: hob3delta (deletion, microscopy) PMID:23697806
- nse2: nse2delta (deletion, microscopy) PMID:23697806
- mis4: mis4delta (deletion, microscopy) PMID:23697806
- trs33: trs33delta (deletion, microscopy) PMID:23697806
- bud32: bud32delta (deletion, microscopy) PMID:23697806
- pir2: pir2delta (deletion, microscopy) PMID:23697806
- cwf12: cwf12delta (deletion, microscopy) PMID:23697806
- slx8: slx8delta (deletion, microscopy) PMID:23697806
- adk1: adk1delta (deletion, microscopy) PMID:23697806
- rad60: rad60delta (deletion, microscopy) PMID:23697806
- dbr1: dbr1delta (deletion, microscopy) PMID:23697806
- lsm7: lsm7delta (deletion, microscopy) PMID:23697806
- ddx27: ddx27delta (deletion, microscopy) PMID:23697806
- sid1: sid1delta (deletion, microscopy) PMID:23697806
- usp109: usp109delta (deletion, microscopy) PMID:23697806
- SPOM_SPBPB2B2.16C (MFS family membrane transporter): SPBPB2B2.16cdelta (deletion, microscopy) PMID:23697806
- sid2: sid2delta (deletion, microscopy) PMID:23697806
- ini1: ini1delta (deletion, microscopy) PMID:23697806
- imp4 (U3 snoRNP-associated protein Imp4): imp4delta (deletion, microscopy) PMID:23697806
- elp3: elp3delta (deletion, microscopy) PMID:23697806
- cdr2: cdr2delta (deletion, microscopy) PMID:23697806
- lat1: lat1delta (deletion, microscopy) PMID:23697806
- dpb2: dpb2delta (deletion, microscopy) PMID:23697806
- tpr1: tpr1delta (deletion, microscopy) PMID:23697806
- nrm1: nrm1delta (deletion, microscopy) PMID:23697806
- bfr2: bfr2delta (deletion, microscopy) PMID:23697806
- nup44: nup44delta (deletion, microscopy) PMID:23697806
- cwf11: cwf11delta (deletion, microscopy) PMID:23697806
- brc1: brc1delta (deletion, microscopy) PMID:23697806
- nob1: nob1delta (deletion, microscopy) PMID:23697806
- wos2: wos2delta (deletion, microscopy) PMID:23697806
- psf3: psf3delta (deletion, microscopy) PMID:23697806
- utp15: utp15delta (deletion, microscopy) PMID:23697806
- aco1: aco1delta (deletion, microscopy) PMID:23697806
- cdc14: cdc14delta (deletion, microscopy) PMID:23697806
- pmt3: pmt3delta (deletion, microscopy) PMID:23697806
- spc7: spc7delta (deletion, microscopy) PMID:23697806
- tho7: tho7delta (deletion, microscopy) PMID:23697806
- prp31: prp31delta (deletion, microscopy) PMID:23697806
- etd1: etd1delta (deletion, microscopy) PMID:23697806
- rtn1: rtn1delta (deletion, microscopy) PMID:23697806
- sim3: sim3delta (deletion, microscopy) PMID:23697806
- smc6: smc6delta (deletion, microscopy) PMID:23697806
- hst4: hst4delta (deletion, microscopy) PMID:23697806
- tho1: tho1delta (deletion, microscopy) PMID:23697806
- ies6: ies6delta (deletion, microscopy) PMID:23697806
- pop100: pop100delta (deletion, microscopy) PMID:23697806
- tho2: tho2delta (deletion, microscopy) PMID:23697806
- kti12: kti12delta (deletion, microscopy) PMID:23697806
- mcm6: mcm6delta (deletion, microscopy) PMID:23697806
- rad31: rad31delta (deletion, microscopy) PMID:23697806
- rsc9: rsc9delta (deletion, microscopy) PMID:23697806
- sds3: sds3delta (deletion, microscopy) PMID:23697806
- fkh2: fkh2delta (deletion, microscopy) PMID:23697806
- usp103: usp103delta (deletion, microscopy) PMID:23697806
- nup146: nup146delta (deletion, microscopy) PMID:23697806
- nup85: nup85delta (deletion, microscopy) PMID:23697806
- gpd1: gpd1delta (deletion, microscopy) PMID:23697806
- utp5: utp5delta (deletion, microscopy) PMID:23697806
- mid2: mid2delta (deletion, microscopy) PMID:23697806
- pcm1: pcm1delta (deletion, microscopy) PMID:23697806
- clr6: clr6delta (deletion, microscopy) PMID:23697806
- dfr1: dfr1delta (deletion, microscopy) PMID:23697806
- sal3: sal3delta (deletion, microscopy) PMID:23697806
- orc6: orc6delta (deletion, microscopy) PMID:23697806
- ddb1: ddb1delta (deletion, microscopy) PMID:23697806
- cdc28: cdc28delta (deletion, microscopy) PMID:23697806
- usp102 (U1 snRNP-associated protein Usp102): usp102delta (deletion, microscopy) PMID:23697806
- rga5: rga5delta (deletion, microscopy) PMID:23697806
- snf21: snf21delta (deletion, microscopy) PMID:23697806
- ker1 (DNA-directed RNA polymerase I complex subunit Ker1): ker1delta (deletion, microscopy) PMID:23697806
- cdc11: cdc11delta (deletion, microscopy) PMID:23697806
- nse6: nse6delta (deletion, microscopy) PMID:23697806
- rpa43: rpa43delta (deletion, microscopy) PMID:23697806
- SPOM_SPBC1289.14: SPBC1289.14delta (deletion, microscopy) PMID:23697806
- tmp1: tmp1delta (deletion, microscopy) PMID:23697806
- rrn11: rrn11delta (deletion, microscopy) PMID:23697806
- lcp5: lcp5delta (deletion, microscopy) PMID:23697806
- dim1: dim1delta (deletion, microscopy) PMID:23697806
- msh1: msh1delta (deletion, microscopy) PMID:23697806
- nup97: nup97delta (deletion, microscopy) PMID:23697806
- teb1: teb1delta (deletion, microscopy) PMID:23697806
- mis6 (centromere connector protein mis6): mis6delta (deletion, microscopy) PMID:23697806
- rec7: rec7delta (deletion, microscopy) PMID:23697806
- cwf20: cwf20delta (deletion, microscopy) PMID:23697806
- fal1: fal1delta (deletion, microscopy) PMID:23697806
- spf30: spf30delta (deletion, microscopy) PMID:23697806
- lid2: lid2delta (deletion, microscopy) PMID:23697806
- nse4: nse4delta (deletion, microscopy) PMID:23697806
- ubx3: ubx3delta (deletion, microscopy) PMID:23697806
- pho4: pho4delta (deletion, microscopy) PMID:23697806
